GO term: negative regulation of transporter activity
Species: Homo sapiens
Database: Gene Ontology annotations
Description: Any process that stops or reduces the activity of a transporter.
Identifier: GO:0032410
Synonyms: down regulation of transporter activity; down-regulation of transporter activity; downregulation of transporter activity
Parent terms: is a negative regulation of molecular function; is a negative regulation of transport
Child terms with annotated genes: negative regulation of ion transmembrane transporter activity (22)
Aspect: biological process
Evidence codes: IMP mutant phenotype

Genes annotated directly (1):
- CTTNBP2NL (CTTNBP2 N-terminal like): acts upstream of or within, IMP PMID:24218568

Further genes annotated to more specific terms (22):
ADAM23 ANK3 CACNA1F CALM1 CALM2 CALM3 CBARP CRHR1 FMR1 GOPC GPR35 KCNE1 KCNE2 KCNE3 KCNQ1 KCNRG LGI1 PLN SLN TCAF2 TLR9 UBQLN1
